# morbid obesity

Organism: Caenorhabditis elegans
Source: Alliance of Genome Resources disease annotations
Evidence codes: IEA electronic annotation

The condition of weighing two, three, or more times the ideal weight, so called because it is associated with many serious and life-threatening disorders. In the BODY MASS INDEX, morbid obesity is defined as having a BMI greater than 40.0 kg/m2.

Associated genes (56):
- acs-19 (Acetyl-coenzyme A synthetase): marker via orthology, IEA based on ACSS2 (Hsa)
- aqp-1 (Aquaporin): marker via orthology, IEA based on AQP7 (Hsa)
- aqp-2 (Aquaporin-9): marker via orthology, IEA based on AQP7 (Hsa)
- aqp-3 (Aquaporin-3): marker via orthology, IEA based on AQP7 (Hsa)
- aqp-7 (Aquaporin-9): marker via orthology, IEA based on AQP7 (Hsa)
- aqp-8 (Aquaporin-9): marker via orthology, IEA based on AQP7 (Hsa)
- bbs-4 (BBSome complex member bbs-4): implicated via orthology, IEA based on BBS4 (Hsa)
- ctnb-1 (Beta-catenin-like protein 1 N-terminal domain-containing protein): implicated via orthology, IEA based on CTNNBL1 (Hsa)
- cyp-23A1 (CYtochrome P450 family): marker via orthology, IEA based on CYP2E1 (Hsa)
- cyp-33A1 (CYtochrome P450 family): marker via orthology, IEA based on CYP2E1 (Hsa)
- cyp-33B1 (CYtochrome P450 family): marker via orthology, IEA based on CYP2E1 (Hsa)
- cyp-33C1 (CYtochrome P450 family): marker via orthology, IEA based on CYP2E1 (Hsa)
- cyp-33C11 (CYtochrome P450 family): marker via orthology, IEA based on CYP2E1 (Hsa)
- cyp-33C12 (CYtochrome P450 family): marker via orthology, IEA based on CYP2E1 (Hsa)
- cyp-33C2 (CYtochrome P450 family): marker via orthology, IEA based on CYP2E1 (Hsa)
- cyp-33C3 (CYtochrome P450 family): marker via orthology, IEA based on CYP2E1 (Hsa)
- cyp-33C4 (CYtochrome P450 family): marker via orthology, IEA based on CYP2E1 (Hsa)
- cyp-33C5 (CYtochrome P450 family): marker via orthology, IEA based on CYP2E1 (Hsa)
- cyp-33C6 (CYtochrome P450 family): marker via orthology, IEA based on CYP2E1 (Hsa)
- cyp-33C7 (CYtochrome P450 family): marker via orthology, IEA based on CYP2E1 (Hsa)
- cyp-33C8 (CYtochrome P450 family): marker via orthology, IEA based on CYP2E1 (Hsa)
- cyp-33C9 (CYtochrome P450 family): marker via orthology, IEA based on CYP2E1 (Hsa)
- cyp-33D1 (CYtochrome P450 family): marker via orthology, IEA based on CYP2E1 (Hsa)
- cyp-33D3 (CYtochrome P450 family): marker via orthology, IEA based on CYP2E1 (Hsa)
- cyp-33E1 (CYtochrome P450 family): marker via orthology, IEA based on CYP2E1 (Hsa)
- cyp-33E2 (CYtochrome P450 family): marker via orthology, IEA based on CYP2E1 (Hsa)
- cyp-34A1 (CYtochrome P450 family): marker via orthology, IEA based on CYP2E1 (Hsa)
- cyp-34A10 (CYtochrome P450 family): marker via orthology, IEA based on CYP2E1 (Hsa)
- cyp-34A2 (CYtochrome P450 family): marker via orthology, IEA based on CYP2E1 (Hsa)
- cyp-34A5 (CYtochrome P450 family): marker via orthology, IEA based on CYP2E1 (Hsa)
- cyp-34A6 (CYtochrome P450 family): marker via orthology, IEA based on CYP2E1 (Hsa)
- cyp-34A7 (CYtochrome P450 family): marker via orthology, IEA based on CYP2E1 (Hsa)
- cyp-34A8 (CYtochrome P450 family): marker via orthology, IEA based on CYP2E1 (Hsa)
- cyp-34A9 (CYtochrome P450 family): marker via orthology, IEA based on CYP2E1 (Hsa)
- cyp-35A1 (CYtochrome P450 family): marker via orthology, IEA based on CYP2E1 (Hsa)
- cyp-35A2 (CYtochrome P450 family): marker via orthology, IEA based on CYP2E1 (Hsa)
- cyp-35A3 (CYtochrome P450 family): marker via orthology, IEA based on CYP2E1 (Hsa)
- cyp-35A4 (CYtochrome P450 family): marker via orthology, IEA based on CYP2E1 (Hsa)
- cyp-35A5 (CYtochrome P450 family): marker via orthology, IEA based on CYP2E1 (Hsa)
- cyp-35B1 (CYtochrome P450 family): marker via orthology, IEA based on CYP2E1 (Hsa)
- cyp-35B2 (CYtochrome P450 family): marker via orthology, IEA based on CYP2E1 (Hsa)
- cyp-35B3 (CYtochrome P450 family): marker via orthology, IEA based on CYP2E1 (Hsa)
- cyp-35C1 (CYtochrome P450 family): marker via orthology, IEA based on CYP2E1 (Hsa)
- cyp-35D1 (putative cytochrome P450 cyp-35D1): marker via orthology, IEA based on CYP2E1 (Hsa)
- cyp-36A1 (putative cytochrome P450 CYP36A1): marker via orthology, IEA based on CYP2E1 (Hsa)
- dach-1 (CYtochrome P450 family): marker via orthology, IEA based on CYP2E1 (Hsa)
- egl-21 (Carboxypeptidase E): marker via orthology, IEA based on CPE (Hsa)
- gldi-2 (EGF-like domain-containing protein): marker via orthology, IEA based on VLDLR (Hsa)
- hif-1 (Hypoxia-inducible factor 1;PAS domain-containing protein): marker via orthology, IEA based on HIF1A (Hsa)
- hmgr-1 (3-hydroxy-3-methylglutaryl coenzyme A reductase): marker via orthology, IEA based on HMGCR (Hsa)
- lpin-1 (LNS2/PITP domain-containing protein): marker via orthology, IEA based on LPIN1 (Hsa)
- nhr-2 (Nuclear hormone receptor family member nhr-2): marker via orthology, IEA based on PPARA (Hsa)
- npr-24 (G-protein coupled receptors family 1 profile domain-containing protein): implicated via orthology, IEA based on MCHR1 (Hsa)
- npr-6 (G-protein coupled receptors family 1 profile domain-containing protein): implicated via orthology, IEA based on NPY2R (Hsa)
- scav-2 (SCAVenger receptor (CD36 family) related): marker via orthology, IEA based on SCARB1 (Hsa)
- scav-3 (Sensory neuron membrane protein 2): marker via orthology, IEA based on SCARB1 (Hsa)

Identifier: DOID:11981
Synonyms: morbid obesities; severe obesities; severe obesity
Parent terms: is a obesity
